Organism: Bos taurus
Source: Gene Ontology annotations
Aspect: molecular function
Evidence codes: IEA electronic annotation; ISS sequence or structural similarity

Genes annotated directly (1):
- GADL1 (glutamate decarboxylase like 1): enables, IEA; ISS

GO term: aspartate 1-decarboxylase activity
Catalysis of the reaction: L-aspartate = beta-alanine + CO2.
Identifier: GO:0004068
Parent terms: is a carboxy-lyase activity
